# Exhausted T(Tex) cell, Lymphoid tissue, Breast Cancer

Organism: Mus musculus
Source: CellMarker 2.0
Tissue: Lymphoid tissue
Condition: Breast Cancer

Marker genes (4):
- Cblb (Cbl proto-oncogene b): experiment (PMID 33117603)
- Ctla4 (cytotoxic T-lymphocyte-associated protein 4): experiment (PMID 33117603)
- Icos (inducible T cell co-stimulator): experiment (PMID 33117603)
- Prdm1 (PR domain containing 1, with ZNF domain): experiment (PMID 33117603)

Cell Ontology: CL:0011025
Papers: Single-cell analysis reveals immune modulation and metabolic switch in tumor-draining lymph nodes. Oncoimmunology 2020 (PMID 33117603)
